# smoothened signaling pathway

Organism: Homo sapiens
Source: Harmonizome dataset GO Biological Process Annotations 2015
Set type: biological process

A series of molecular signals generated as a consequence of activation of the transmembrane protein Smoothened. (Gene Ontology, GO_0007224)

Genes (71):
KIAA0586 TGFBR2 CDON NDST1 GLI1 TCTN2 WNT10B SEPTIN2 IFT172 HES5 IFT56 ARL3 TTC21B TULP3 DISP3 SHH RO60 PTCHD1 KIF27 PKD2L1 IFT20 FKBP8 SMO TMEM231 DYRK2
ARL13B HES1 BMP4 IFT46 IHH TCTN3 KIF7 NKX2-2 HHIP IFT27 CFAP410 STIL EVC B9D1 TTBK2 IFT88 HIPK2 PDX1 MAP3K10 BBS7 EVC2 PTCH1 TBC1D32 IFT122 TMEM17
BOC HIPK1 IFT52 DISP1 GLI3 FOXF1 WDPCP IQUB NKX6-1 GLI2 WDR19 DISP2 HHAT SUFU GPC2 IFT25 PAX6 IFT57 CC2D2A IFT80 NSDHL

Link: http://amigo.geneontology.org/amigo/term/GO:0007224
